# common bile duct disease

Organism: Rattus norvegicus
Source: Alliance of Genome Resources disease annotations
Evidence codes: IEA electronic annotation

A bile duct disease that is located in the common bile duct.

Associated genes (3):
- Slc25a12 (solute carrier family 25 member 12): implicated via orthology, IEA based on AGC1 (Sce)
- Slc25a13 (solute carrier family 25 member 13): implicated via orthology, IEA based on AGC1 (Sce)
- Slc25a18 (solute carrier family 25 member 18): implicated via orthology, IEA based on AGC1 (Sce)

Further genes annotated to more specific terms (8):
Mtap, Muc1, Tymp, Muc4, Msln, Muc5ac, Apob, Fscn1

Identifier: DOID:4137
Synonyms: common bile duct diseases; common bile duct disorder
Parent terms: is a bile duct disease
Child terms with annotated genes: common bile duct neoplasm (8)
